Organism: Homo sapiens
Source: Harmonizome dataset HMDB Metabolites of Enzymes
Set type: metabolite
Association: protein-metabolite associations by manual literature curation
Measurement: association by literature curation

Genes (20):
- EPHX1 (epoxide hydrolase 1)
- GSTA1 (glutathione S-transferase alpha 1)
- GSTA2 (glutathione S-transferase alpha 2)
- GSTA3 (glutathione S-transferase alpha 3)
- GSTA4 (glutathione S-transferase alpha 4)
- GSTA5 (glutathione S-transferase alpha 5)
- GSTK1 (glutathione S-transferase kappa 1)
- GSTM1 (glutathione S-transferase mu 1)
- GSTM2 (glutathione S-transferase mu 2)
- GSTM3 (glutathione S-transferase mu 3)
- GSTM4 (glutathione S-transferase mu 4)
- GSTM5 (glutathione S-transferase mu 5)
- GSTO1 (glutathione S-transferase omega 1)
- GSTO2 (glutathione S-transferase omega 2)
- GSTP1 (glutathione S-transferase pi 1)
- GSTT1 (glutathione S-transferase theta 1)
- GSTT2B (glutathione S-transferase theta 2B)
- MGST1 (microsomal glutathione S-transferase 1)
- MGST2 (microsomal glutathione S-transferase 2)
- MGST3 (microsomal glutathione S-transferase 3)

Set: Bromobenzene-3,4-oxide
An epoxide that has formula C6H5BrO. (Chemical Entities of Biological Interest Ontology, CHEBI_34589)
Link: http://www.hmdb.ca/metabolites/HMDB60448
